GO term: DNA double-strand break processing involved in repair via single-strand annealing
Species: Rattus norvegicus
Database: Gene Ontology annotations
Description: The 5' to 3' exonucleolytic resection of the DNA at the site of the break to form a 3' single-strand DNA overhang that results in the repair of a double strand break via single-strand annealing.
Identifier: GO:0010792
Parent terms: is a DNA double-strand break processing; part of double-strand break repair via single-strand annealing
Aspect: biological process
Evidence codes: IBA biological aspect of ancestor; IEA electronic annotation; ISO sequence orthology; ISS sequence or structural similarity

Genes annotated directly (7):
- Helq (helicase, POLQ-like): involved in, IBA; IEA; ISO
- Rad52 (RAD52 DNA repair protein): acts upstream of or within, ISO | involved in, IEA; ISO
- Rbbp8 (RB binding protein 8, endonuclease): involved in, IBA; ISO
- Rnf138 (ring finger protein 138): involved in, ISS; IBA; ISO
- Rnf138l1 (ring finger protein 138 like 1): involved in, IBA
- Slx1b (SLX1 homolog B, structure-specific endonuclease subunit): involved in, ISO
- Slx4 (SLX4 structure-specific endonuclease subunit): involved in, IEA; ISO
